PMC2823977__F1
Homo sapiens, Harmonizome dataset PFOCR Pathway Figure Associations 2023

REACTIVE OXYGEN SPECIES, CELLULAR REDOX SYSTEMS AND APOPTOSIS (Pathway Figure Optical Character Recognition, )

Study: PMC2823977
Link: https://pfocr.wikipathways.org/figures/PMC2823977__F1.html
Set type: pathway

Genes (8):
TRADD, FAS, BAX, CASP3, ENDOG, CASP9, FADD, TRAF2
